# LOVO

Organism: Homo sapiens
Source: Harmonizome dataset CCLE Cell Line Gene Mutation Profiles
Set type: cell line
Association: gene-cell line associations by mutation of gene in cell line
Measurement: gene mutation by hybrid capture sequencing

A immortal human colon-derived cell line cell that has the characteristics: CEA-producing colon adenocarcinoma. Back up culture of ECA2739. Cell growth is slow. (Cell Line Ontology, CLO_0050632)

Genes (329):
ABI1 ABL2 ACACA ACVR2A ACVR2B ADAM22 ADAM28 ADAM32 ADGRB3 AFF4 AIFM3 AKAP12 AKAP9 AKT2 APAF1 APC ARFGEF1 ARHGAP29 ARID1A ASPH ATP10A ATP8B1 AXIN2 BAG6 BAX
BCL10 BIRC6 BLM BLNK BMPR2 BTG1 BUB1 CAD CAMKK2 CASP4 CASP8 CCDC170 CCND2 CD160 CDC25A CDC25C CDC42BPA CDK9 CDKL4 CHD1 CHD9 CHEK1 CHL1 CIC CIT
CLTC CLTCL1 CNTRL COL3A1 COQ8A CREB1 CREB3L2 CREBBP CRTC1 CRYBG1 CSF3 CSNK1G3 CSPG4 CTBP2 CUBN CYB5R4 CYP17A1 DAPK1 DAPK2 DDB2 DDR1 DLC1 DPYD DST EDNRA
EEF1D EGF EHBP1 EIF2AK3 EIF3A EIF3H EIF4A2 ELK1 EPHA10 EPHA3 EPHA6 EPHB4 EPS15 ERBB4 ERCC3 ERCC6 ERG EWSR1 FANCA FBN1 FBXW7 FGF19 FGFR3 FIP1L1 FLCN
FLI1 FLT1 FLT4 FN1 FNBP1 FOXP1 FURIN FZD1 GAS7 GCNT2 GLG1 GMPS GOLPH3 GRIA3 GRK7 GSK3A GTSE1 GUCY1A2 GUCY2C HDAC4 HECW1 HIP1 HNF1B HSF1 HSP90AA1
HUNK IDH1 IGFBP5 IKBKB ILK INHBA INPP5D IRAK4 IRS1 ITGA10 ITGB4 ITPR2 JAG1 JARID2 KIAA1549 KLK7 KMT2C KNL1 KRAS KSR1 LAMP1 LATS2 LDLR LIF LIMK1
LMNA LMTK2 LMTK3 LRGUK LRP1 LRP1B LRP2 LRP6 LRRK1 LZTR1 MAK MALT1 MAML1 MAML2 MAML3 MAP2K3 MAP2K7 MAP3K1 MAP3K14 MAP3K21 MAP3K3 MAP3K7 MAP4K4 MAPK12 MAPK8IP2
MAPKAPK3 MAPKBP1 MAST2 MED13L MEN1 MKRN3 MLKL MLLT3 MN1 MPPED2 MRTFA MSH3 MTCL1 MTMR11 MTOR MYH1 MYLK3 N4BP2 NACA NBN NCAM1 NCAPD3 NEK11 NEK3 NEK5
NEK9 NF1 NFIA NFKB2 NFKBIA NIPBL NLRP1 NOS2 NOS3 NOTCH4 NPR1 NR1H2 NR2F1 NSD2 NUP214 NYNRIN OBSCN OMD PAK4 PAX3 PAX5 PAXIP1 PBX1 PDE4DIP PDK4
PGAP3 PI4KB PIK3C2G PIK3CB PIK3R1 PIP4K2B PLCB2 PLCG2 PLEKHA5 PLK2 PMS1 PMS2 PPM1E PPP1R3A PRCC PREX2 PRKAR1A PRKCD PRKDC PRKG1 PRP4K PTEN PTPRU PXDN PXK
RAD50 RAF1 RAPGEF2 RASGRF1 RBPJ RECQL4 REM1 RGS22 RHPN2 RIMS2 RIPK1 RIPK3 RIPK4 RNASEL ROCK2 RPL22 RPS6KL1 SCARA5 SEMA3B SGK3 SIK2 SIK3 SMAD2 SMO SPEG
SPEN SRPK1 STAR STAT5B STK31 STK36 STK39 STK40 TAF1L TBCK TCERG1L TESK2 TET1 TFDP1 TGFB2 THBS3 THRAP3 TIE1 TIMP3 TLN1 TLR3 TMEM123 TNFAIP3 TNIK TNKS2
TNRC6B TP63 TPM4 TPR TRIM28 TRIO TRPM8 TRPS1 TSHR TSSK1B TTK TTN UBE3B UBR5 UNC13C UNC79 USP6 VEGFC WHR1 WNK1 WNK2 WNK3 WNK4 ZMYM2 ZNF276
ZNF331 ZNF384 ZNF497 ZNF608
